TIRATRICOL
Homo sapiens, DGIdb

Targets (5):
- NFE2L2 (NFE2 like bZIP transcription factor 2): DTC
- THRB (thyroid hormone receptor beta): agonist; GuideToPharmacology, TTD
- HIF1A (hypoxia inducible factor 1 subunit alpha): DTC
- THRA (thyroid hormone receptor alpha): agonist; GuideToPharmacology, TTD
- CYP2C9 (cytochrome P450 family 2 subfamily C member 9): DTC
